Compound: PD181376
Species: Homo sapiens
Database: Probes & Drugs

Targets (16):
- GABRP (gamma-aminobutyric acid type A receptor subunit pi): biochemical pActivity 7.11
- GABRA3 (gamma-aminobutyric acid type A receptor subunit alpha3): biochemical pActivity 7.11
- GABRB1 (gamma-aminobutyric acid type A receptor subunit beta1): biochemical pActivity 7.11
- GABRB2 (gamma-aminobutyric acid type A receptor subunit beta2): biochemical pActivity 7.11
- GABRG1 (gamma-aminobutyric acid type A receptor subunit gamma1): biochemical pActivity 7.11
- GABRA5 (gamma-aminobutyric acid type A receptor subunit alpha5): biochemical pActivity 7.11
- GABRA4 (gamma-aminobutyric acid type A receptor subunit alpha4): biochemical pActivity 7.11
- GABRB3 (gamma-aminobutyric acid type A receptor subunit beta3): biochemical pActivity 7.11
- GABRG2 (gamma-aminobutyric acid type A receptor subunit gamma2): biochemical pActivity 7.11
- GABRE (gamma-aminobutyric acid type A receptor subunit epsilon): biochemical pActivity 7.11
- GABRD (gamma-aminobutyric acid type A receptor subunit delta): biochemical pActivity 7.11
- GABRA1 (gamma-aminobutyric acid type A receptor subunit alpha1): biochemical pActivity 7.11
- GABRG3 (gamma-aminobutyric acid type A receptor subunit gamma3): biochemical pActivity 7.11
- GABRA6 (gamma-aminobutyric acid type A receptor subunit alpha6): biochemical pActivity 7.11
- GABRA2 (gamma-aminobutyric acid type A receptor subunit alpha2): biochemical pActivity 7.11
- GABRQ (gamma-aminobutyric acid type A receptor subunit theta): biochemical pActivity 7.11
